Structure: metatarsal-phalangeal joint
Species: Mus musculus
Database: Alliance of Genome Resources curated wild-type expression
Identifier: EMAPA:36338
Parent terms: is a foot joint
Child terms with annotated genes: hindlimb digit 2 metatarsal-phalangeal joint (1)
Aspect: anatomical structure

Genes expressed here (4):
- Robo1 (roundabout guidance receptor 1): (TS23, RNA in situ) PMID:33347679
- Gdf5 (growth differentiation factor 5): (TS23, RNA in situ) PMID:30225906; (TS22, RNA in situ) PMID:30225906
- Robo2 (roundabout guidance receptor 2): (TS22, RNA in situ) PMID:33347679
- Stc1 (stanniocalcin 1): (TS23, RNA in situ) PMID:11691643
